Organism: Homo sapiens
Source: ChEA3 tissue library, upper GI
Content: genes co-expressed with the factor in samples of this tissue

Co-expressed genes (300):
MTRF1LP1, TUBBP9, KCNA5, CHCHD2P3, RP11-348H3.2, ZNRF2P2, RP1-140K8.2, RPL5P7, MTND1P15, BBS7, RP11-366M4.17, CTC-559E9.6, TMEM50B, ZNF708, ZSCAN9, RP11-15B17.2, HNRNPA1P6, TBC1D8, DNAJC28, IAPP, NR1D2, GAPDHP64, ZSWIM5, ERLEC1, ANKRD26P3,
RP11-766F14.2, RPL23AP93, ZFP1, RP11-315D16.2, LRRC37A7P, TCF12, RP11-364B14.3, RP6-159A1.2, ACTL6B, KCNA3, RP11-119F7.3, NPHP4, CATSPERQ, CHCHD2P9, MTARC2, RPL21P112, PACRGL, RP11-583F2.1, SEC31B, SYNRG, TPTE2P1, IKBKB, BDNF, RAB37, CHEK2P2,
ABCC5, UBE3AP2, DELEC1, RP11-2H8.4, CLEC2B, PNMA1, NUP88, RPL3P6, TSC1, EEF1AKMT3, G6PC3, MEGF10, ARMH4, WEE1, CYP3A5, DTWD1, RP11-366L18.1, SPINK13, FARP1, LVRN, RPS2P35, RP11-307E17.11, C12orf76, EZH1, RP11-163O19.16,
FAM163A, AC111200.2, TTC31, CH17-431G21.1, RP11-1029F8.1, CCT4P2, ZKSCAN3, RP4-593M8.1, ARID1B, MTND2P32, DNMBP, ABCB9, FAM20A, PPM1B, CYB5D2, RP11-252I14.2, INGX, SNRPGP15, DALRD3, ZNF603P, AMD1P3, ATP6V1G1P4, GAD1, RP6-218J18.2, SERTAD4BP,
ZFC3H1, SLC35E2A, REV1, RP11-564A8.4, MUCL3, HID1, FMO5, SPIN2A, RPL23AP16, TMX1, XKR4, SNAPC3, NDUFAF4, MPP3, RAB11FIP1, SLC10A4, RP11-49K24.9, ZNF532, MZT1, PLEKHG2, NFE2L2, B9D1, DOCK7, PRTG, RP11-400G3.5,
AC129778.2, DUOX2, CCN6, RPL18P11, DGKD, POLG2, RP11-391L3.5, FER1L4, KCNH8, TSPAN16, ROBO2, PAPSS1, HMGB1P41, TNRC18P1, RBM47, HIP1R, TTC9B, MTCL1, H2BC20P, RPP40, RPL7AP73, NKX2-2, CNTD1, RP5-1056L3.3, DYDC1,
AC105339.1, ELF5, GS1-165B14.2, AKR1C1, SMG1P3, SMG1, PROSER3, MRPL10, SDHAF4, NAP1L1P1, TMPRSS2, SLC14A1, HDAC5, CEP350, AC004953.1, ZNF280D, CCDC144A, MYRF, ABCC3, NDUFS3, ICA1, H4C8, RPL7L1P3, PNPLA7, CFLAR,
MSL2, ZNF793, DMXL1, RILP, GAL3ST1, CTC-559E9.2, NMNAT1, YBX1P4, ZNF628, CDC23, MLC1, SMAD6, PRDM16, HSH2D, RP5-824H1.1, IBTK, RP11-234B24.5, RP11-629B11.4, RP11-347C18.1, B4GALNT3, RP11-484L7.2, SUMO1P4, HELB, SLC25A40, RP11-390F4.2,
RAMAC, CPNE8, HEPACAM2, CRX, EPS15L1, PIK3C2G, SUCNR1, GTF2IRD2, PHB1P18, RP11-791G16.2, PCF11, RP11-73M18.11, SLC11A1, PSMC3IP, RPS6KL1, FAM221A, SLC38A8, AKR7A3, ZDHHC24, ANKRD36C, C1orf115, RNF133, RPL21P7, GALC, NMUR1,
COQ5, RP11-351O1.4, WDR73, PHB1P6, NAP1L4P1, RP4-814D15.1, RPL10P14, CCNYL2, RP11-133K1.1, RP4-673D20.3, RFX4, SETP6, USP33, CDCA3, CAMKV, ZDHHC21, KIAA0586, TSLIG3C, ZNF547, RP11-546B8.3, HECTD1, LRRC37A2, RP11-635N19.2, TPD52L1, RP1-290I10.2,
ADAM28, RP11-331G2.6, RPS23P2, OR6K1P, LRBA, SPIRE2, RP11-433P17.1, NPHS1, CRIPAK, IRGM, NAA80, SCARF1, EGR4, RP4-682C21.2, CTNS, PRSS45P, CHMP4BP1, RASA1, YBX1P8, FAM228B, CPED1, HEATR5A, SH3RF2, TMEM255A, AP000769.1,
RP11-430H12.2, PATJ, CAPN8, SLC17A7, CHRM5, FOXB2, GATD1, SHISAL2A, DMAC2L, ST3GAL6, NFIB, TRIM33, MICAL1, HLA-DQB2, BLMH, CTCFL, CHN2, KLF11, IRAK2, GLRX, PROX1, RPL32P3, RPA2, SKIC3, RAB6C-AS1

Transcription factor: L3MBTL4 (L3MBTL histone methyl-lysine binding protein 4)
